Organism: Candida dubliniensis CD36
Source: Gene Ontology annotations
Aspect: biological process
Evidence codes: IEA electronic annotation

Genes annotated directly (1):
- AMS1 (alpha-mannosidase): acts upstream of or within, IEA

Further genes annotated to more specific terms (2):
- PMR1 (Ca(2+)/Mn(2+)-transporting P-type ATPase)
- VAN1 (Van1p)

GO term: mannose metabolic process
The chemical reactions and pathways involving mannose, the aldohexose manno-hexose, the C-2 epimer of glucose. The D-(+)-form is widely distributed in mannans and hemicelluloses and is of major importance in the core oligosaccharide of N-linked oligosaccharides of glycoproteins.
Identifier: GO:0006013
Synonyms: mannose metabolism
Parent terms: is a hexose metabolic process
Child terms with annotated genes: mannose biosynthetic process (2)
